Gene list: cell pole
Species: Homo sapiens
Database: Harmonizome dataset GO Cellular Component Annotations 2015
Description: Either of two different areas at opposite ends of an axis of a cell. (Gene Ontology, GO_0060187)
Link: http://amigo.geneontology.org/amigo/term/GO:0060187
Set type: cellular component

Genes (9):
- RAB8B (RAB8B, member RAS oncogene family)
- VANGL2 (VANGL planar cell polarity protein 2)
- SLC32A1 (solute carrier family 32 member 1)
- EZR (ezrin)
- PI4K2A (phosphatidylinositol 4-kinase type 2 alpha)
- ASTN2 (astrotactin 2)
- TRPM1 (transient receptor potential cation channel subfamily M member 1)
- GRM6 (glutamate metabotropic receptor 6)
- RDX (radixin)
